Gene set: BNIP3L
Species: Homo sapiens
Database: Harmonizome dataset Pathway Commons Protein-Protein Interactions
Description: BCL2/adenovirus E1B 19kDa interacting protein 3-like. This gene encodes a protein that belongs to the pro-apoptotic subfamily within the Bcl-2 family of proteins. The encoded protein binds to Bcl-2 and possesses the BH3 domain. The protein directly targets mitochondria and causes apoptotic changes, including loss of membrane potential and the release of cytochrome c. [provided by RefSeq, Feb 2015] (NCBI Entrez Gene Database, 665)
Link: http://www.ncbi.nlm.nih.gov/gene/665
Set type: interacting protein
Association: protein-protein associations from low-throughput or high-throughput protein-protein interaction data
Measurement: association by data aggregation

Genes (37):
- ATP13A2 (ATPase cation transporting 13A2)
- BAD (BCL2 associated agonist of cell death)
- BCL2 (BCL2 apoptosis regulator)
- BCL2L1 (BCL2 like 1)
- BNIP2 (BCL2 interacting protein 2)
- BNIP3 (BCL2 interacting protein 3)
- CAMK1D (calcium/calmodulin dependent protein kinase ID)
- CASK (calcium/calmodulin dependent serine protein kinase)
- CASP8 (caspase 8)
- CASP8AP2 (caspase 8 associated protein 2)
- CEP192 (centrosomal protein 192)
- CLEC7A (C-type lectin domain containing 7A)
- CLN8 (CLN8 transmembrane ER and ERGIC protein)
- CREBBP (CREB binding lysine acetyltransferase)
- DOK5 (docking protein 5)
- DUSP3 (dual specificity phosphatase 3)
- ECM1 (extracellular matrix protein 1)
- EWSR1 (EWS RNA binding protein 1)
- GABARAP (GABA type A receptor-associated protein)
- GABARAPL1 (GABA type A receptor associated protein like 1)
- GABARAPL2 (GABA type A receptor associated protein like 2)
- GBP2 (guanylate binding protein 2)
- GNB5 (G protein subunit beta 5)
- KLHL23 (kelch like family member 23)
- LMNA (lamin A/C)
- MAP1LC3A (microtubule associated protein 1 light chain 3 alpha)
- MAP1LC3B (microtubule associated protein 1 light chain 3 beta)
- NR4A1 (nuclear receptor subfamily 4 group A member 1)
- ONECUT1 (one cut homeobox 1)
- RHEB (Ras homolog, mTORC1 binding)
- RINT1 (RAD50 interactor 1)
- ROBO2 (roundabout guidance receptor 2)
- SMCO4 (single-pass membrane protein with coiled-coil domains 4)
- STEAP3 (STEAP3 metalloreductase)
- TMEM11 (transmembrane protein 11)
- TP53 (tumor protein p53)
- UBC (ubiquitin C)
